# isomerase activity

Organism: Homo sapiens
Source: Harmonizome dataset GO Molecular Function Annotations 2015
Set type: molecular function

Catalysis of the geometric or structural changes within one molecule. Isomerase is the systematic name for any enzyme of EC class 5. (Gene Ontology, GO_0016853)

Genes (151):
FKBPL, PTGIS, FKBP5, ERO1B, GLRX2, TOP1, GALM, NAXE, MCEE, EIF2B2, FKBP4, MPI, GALE, ERO1A, FKBP9, PGAM2, FKBP2, PTGES3, RPUSD4, HSD17B4, ITPK1, TOP3B, PUS3, MRI1, PUS7,
PPIB, TOP2A, GNE, PPIL3, TXNDC11, FKBP14, PGM2L1, PDIA4, ISYNA1, HSD3B2, HPGDS, DKC1, PMM1, RPEL1, PGM3, PPIL1, PPWD1, NKTR, FKBP8, GPI, FUOM, PUSL1, ERP44, HSD3B1, PGM5,
PGM2, PIGK, ALOX15, HMGCS1, LSS, TXNDC5, GNPDA2, TTC9B, HYI, ERP29, PPIL4, PDIA2, SREBF2, TMX3, PIN4, PPIH, TPI1, PPID, PPIC, PGM1, FKBP6, PGAM1, IDI1, TRUB1, PPIE,
TOP1MT, PPIL6, TBXAS1, ALOXE3, PDIA5, ERP27, L3HYPDH, PUS1, PTGDS, AMACR, FKBP10, DDT, RANBP2, PGAM4, ENOSF1, PDIA3, TXNDC2, PPIL2, MIF, PIN1, PPIA, PTPA, PDILT, RPUSD2, FKBP7,
MMUT, TMX1, DSE, DCT, ITGB3, PTGES2, ECI2, DSEL, RENBP, TOP3A, SRR, IDI2, GNPDA1, FKBP3, PPIAL4A, RPE65, RPIA, FKBP11, P4HB, PPIG, RPUSD3, ECI1, EIF2B1, GLCE, EHHADH,
EBP, PUS7L, BPGM, PMM2, FKBP1B, PTGES, TOP2B, DHRS9, CWC27, ALOX12, FKBP1A, GFUS, PDIA6, RPUSD1, EIF2B4, PUS10, EBPL, ECH1, RPE, GSTZ1, PBLD, TMX4, PPIAL4D, TRUB2, PPIF,
QSOX1

Link: http://amigo.geneontology.org/amigo/term/GO:0016853
